# ZNF699 (zinc finger protein 699)

Organism: Homo sapiens
Source: ChEA3, Enrichr query co-occurrence library
Content: the 300 genes that most often appear with the factor in gene lists submitted for enrichment analysis

Co-occurring genes (298):
EGR1 NCOA3 SERPINB8 KLF7 SLFN5 SGK1 LCOR FGFR1 ERRFI1 SMIM29 THBS1 ANTXR2 AKAP12 KLF6 ARHGAP42 HHAT PLK2 CELSR1 PXDN EGFR SLC2A3 NDRG1 RORA CCN2 ABCA1
LPP DUSP12 ZNF426 PDPK1 CCN1 PPP1R15A DLEC1 DPYSL2 ZNF266 PRNP BHLHE40 GDF15 GADD45A SIPA1L2 DST AHNAK IL6ST KIRREL1 PHLDA1 IL1RAP ZEB1 TCP11L2 AMIGO2 MGAT5 CPA4
FSTL1 JUN STC2 TRAF3 ITGB1 CRIM1 CEMIP2 HEG1 SEMA5A ZEB2 CPEB4 ADAMTS6 FN1 YPEL2 CREBRF PIK3CA FNDC3B CREB5 MYO9A CDKL5 PCDH9 KLF12 DDIT4 HIPK3 MLF2
PMAIP1 JAG1 EFNB2 MED13 DDR2 STK17B PALLD OSER1 CXCL8 DHX8 ETS1 PIK3R1 ZNF791 BMPR2 ELL2 LAMB1 CHD6 SEMA3C SLC2A13 KLHL24 PTPN14 MAML2 NEDD4 SYNE1 DAAM1
PCDHB16 TAOK1 NEDD9 MAP1B EFNA2 ATF3 ZNF292 CDK6 STARD13 BIRC3 ZBTB38 FOS CYP1B1 SETBP1 NIBAN1 POPDC1 SKIL HOOK2 KDM7A TPM1 TIMP3 SRCAP RGS2 ABL2 RND3
ZFP36L1 SAMD4A NEDD4L FAT4 PRDM8 ERN1 PTGS2 SLC7A11 TXNIP ADM NUAK1 PLXNC1 PRDM1 FNIP1 B3GNT2 PDE4D GBP2 SESN3 RPS6KA3 COL1A1 HBEGF TLE4 ZNF772 CBL ZKSCAN8
SLIT2 CRISPLD2 LTBP1 NBEAL1 CREB3L2 ZFP36 AMOTL2 IDS F2R CBLB ADD3 ELK3 BHLHE41 PCDHGA5 ZFHX3 MAN1A1 CTDSP2 GADD45B NFIB IRS2 LDLR CSRNP1 FYN ROCK2 SOX4
DUSP5 ZNF91 N4BP2 VSIG2 TCF7L2 DKK1 ACTA2 ZNF83 AKT3 ZDBF2 MFGE8 TSC22D3 TANC2 REL TP53INP1 EPHA2 TTBK2 RAPGEF2 TGFBR3 ARRDC4 MYO5A PLOD2 LRIG1 ELK4 ITPR1
VPS13C XRN1 AURKB HIVEP1 TRIO RUNX2 SVIL ARFGEF3 SERPINE1 PIKFYVE CFLAR TRIM2 WDR47 CHD9 MBNL2 MYH9 BCL6 PJA2 CCDC186 ZNF608 FER ZNF844 CDKN1A NEK7 PAG1
PDLIM5 CADPS2 CCND1 HOOK3 UBASH3B ARID5B ARRDC3 SLC25A37 CEBPD NEURL1 ZNF611 RC3H2 MAFB MIGA1 ATP10D RHOU SOS2 RHOB ENC1 PTGER4 NRIP1 MTCL2 FBN1 HECA KCNMB3
SPRY1 KIDINS220 LMO7 BBX LNPEP SCD5 METAP2 ZNF432 TSPYL2 UHMK1 MGAM NFATC2 MAN1A2 FGF13 NRG1 DUSP4 COL12A1 MAN2A1 MYOF KLF9 ZNF14 ZNF573 LIFR MELTF EVI5
INSIG1 FRMD4B ANK3 INHBA VCL ZNF570 CAMK2D NAV2 SLC1A4 NCR3LG1 VLDLR DNPEP CYP21A2 PPM1L XYLT1 PRSS23 NRP1 FDFT1 KLF5 RICTOR ANKRD1 ZNF121 COLEC11
